81103-11-9 CTD 00007157
Homo sapiens, Enrichr library DSigDB

Set type: genes related to a drug: targets, kinase assay hits, perturbation signatures and literature links
Resource: http://tanlab.ucdenver.edu/DSigDB/DSigDBv1.0/

Genes (23):
PHYH KCNE2 ASAH1 CYP2D6 IFNG CXCL8 CYP3A4 CYP2C9 LSS IL4 F2RL1 INHBE IL6 ITGB4 CKM CYP1A2 SLCO1B3 TNF ABCB11 KCNH2 SLCO1B1 CYP2C19 IL1A
